microRNA set: glutamate receptor activity
Species: Homo sapiens
Database: miEAA, miRPathDB GO Molecular function mature

microRNAs (2):
hsa-miR-424-3p, hsa-miR-548ad-3p
